# positive regulation of protein localization to adherens junction

Organism: Rattus norvegicus
Source: Gene Ontology annotations
Aspect: biological process
Evidence codes: IEA electronic annotation; ISO sequence orthology

Any process that activates or increases the frequency, rate or extent of protein localization to adherens junction. An adherens junction is a cell-cell junction composed of the epithelial cadherin-catenin complex at which the cytoplasmic face of the plasma membrane is attached to actin filaments.

Genes annotated directly (1):
- Dsg3 (desmoglein 3): involved in, IEA; ISO

Identifier: GO:1904704
Synonyms: positive regulation of protein localisation in cell-cell adherens junction; positive regulation of protein localisation to cell-cell adherens junction; positive regulation of protein localization in cell-cell adherens junction; up regulation of protein localisation in cell-cell adherens junction; up regulation of protein localisation to cell-cell adherens junction; up regulation of protein localization in cell-cell adherens junction
Parent terms: is a positive regulation of protein localization to cell-cell junction; is a regulation of protein localization to adherens junction
Regulates: positively regulates protein localization to adherens junction
